microRNA set: Scn3b
Species: Mus musculus
Database: miEAA, miRTarBase mature

microRNAs (5):
mmu-miR-324-3p, mmu-miR-425-5p, mmu-miR-301b-3p, mmu-miR-9-5p, mmu-miR-17-5p
